Disease: Charcot-Marie-Tooth disease dominant intermediate B
Species: Caenorhabditis elegans
Database: Alliance of Genome Resources disease annotations
Description: A Charcot-Marie-Tooth disease intermediate type that has material basis in mutation in the gene encoding dynamin-2 (DNM2).
Identifier: DOID:0110197
Synonyms: Charcot-Marie-Tooth Neuropathy, Dominant Intermediate B; CMTDI1; CMTDIB; DI-CMTB; DNM2-related intermediate Charcot-Marie-Tooth neuropathy
Parent terms: is a Charcot-Marie-Tooth disease intermediate type; is a autosomal dominant disease
Evidence codes: IEA electronic annotation

Associated genes (1):
- dyn-1 (Dynamin): implicated via orthology, IEA based on DNM2 (Hsa)
